NADH dehydrogenase complex
Arabidopsis thaliana, Gene Ontology annotations

An integral membrane complex that possesses NADH oxidoreductase activity. The complex is one of the components of the electron transport chain. It catalyzes the transfer of a pair of electrons from NADH to a quinone.

Identifier: GO:0030964
Parent terms: is a membrane protein complex; is a oxidoreductase complex
Child terms with annotated genes: respiratory chain complex I (73)
Aspect: cellular component
Evidence codes: IBA biological aspect of ancestor

Genes annotated directly: part of, IBA (4):
AT2G07751 nad4L ndhC ndhE

Further genes annotated to more specific terms (72):
AT2G02510, MTACP-1, FRO1, AT5G14105, GAMMA CA1, AT4G20150, AT4G00585, AT3G08610, ND1, AT4G02580, AT5G08670, CIB22, CI51, NAD9, ND5, EMB1467, GAMMA CA3, AT1G16700, AT2G07785, GAMMA CAL2, PHB2, mtACP2, nad4, ndhB, AT4G16450,
AT3G18410, AT1G49140, nad7, MEE4, AT3G06310, AT5G52840, GAMMA CA2, PHB7, AT5G18800, AT5G08690, AT5G11770, AT3G62790, AT1G14450, AT2G47690, mtLPD1, GAMMA CAL1, PHB1, AT1G68680, OEP16-3, AT1G76200, PHB4, PHB6, AT3G03070, AT2G33220, nad6,
AT1G67785, SHM2, AT2G02050, AT3G57785, AT4G26965, AT5G47570, AT2G31490, AT3G03100, mtLPD2, AT2G42310, AT3G12260, AT2G27730, AT1G79010, AT5G47890, AT2G07786, AT3G07480, AT1G67350, ND2, AT2G07689, PHB3, ndhK, AT2G20360
